Organism: Pseudomonas aeruginosa PAO1
Source: Gene Ontology annotations
Aspect: biological process
Evidence codes: IEA electronic annotation

Genes annotated directly (1):
- minE (cell division topological specificity factor MinE): involved in, IEA

GO term: regulation of division septum assembly
Any process that modulates the frequency, rate or extent of division septum formation. Division septum formation is the assembly and arrangement of a septum that spans the plasma membrane interface between progeny cells following cytokinesis.
Identifier: GO:0032955
Synonyms: regulation of division septum formation
Parent terms: is a regulation of cell septum assembly
Regulates: regulates division septum assembly
